transcription repressor complex
Bos taurus, Gene Ontology annotations

A protein complex that possesses activity that prevents or downregulates transcription.

Identifier: GO:0017053
Synonyms: transcription factor inhibitor complex; transcriptional repressor complex
Parent terms: is a transcription regulator complex
Child terms with annotated genes: RNA polymerase II transcription repressor complex (10); Cry-Per complex (1)
Aspect: cellular component
Evidence codes: IBA biological aspect of ancestor; IEA electronic annotation; ISS sequence or structural similarity

Genes annotated directly (5):
- AKIRIN2 (akirin 2): part of, ISS
- CCND1 (cyclin D1): part of, ISS
- CTBP2 (C-terminal binding protein 2): part of, ISS
- INSM1 (INSM transcriptional repressor 1): part of, ISS; IBA
- MDM4 (MDM4 regulator of p53): part of, IBA

Genes annotated directly: part of, IEA (34):
AR, ARID4A, CDX2, CORO2A, DDX20, ELANE, ETV3, GATA1, GLI3, GPS2, HDAC1, HDAC2, HDAC3, HOXC9, IL37, JAZF1, JUN, JUND, KDM1A, LIN37, LIN9, MDM2, MIER1, NCOR1, NR0B2,
PHF12, PRDM10, RCOR1, RCOR3, RESTB, SDR16C5, SIN3A, SMAD3, SP1

Further genes annotated to more specific terms (9):
CRY2 CTNNBIP1 DR1 DRAP1 FOXO3 LIN52 MNT MYC TBX15
